Disease: cholesterol ester storage disease
Species: Xenopus laevis
Database: Alliance of Genome Resources disease annotations
Description: A lysosomal acid lipase deficiency characterized by onset in childhood or later of progressive accumulation of cholesteryl esters and triglycerides primarily in the liver and spleen.
Identifier: DOID:14502
Synonyms: cholesteryl ester storage disease; partial cholesterol ester hydrolase deficiency; partial LAL deficiency; partial LIPA deficiency; partial lysosomal acid lipase deficiency
Parent terms: is a lysosomal acid lipase deficiency
Evidence codes: IEA electronic annotation

Associated genes (1):
- lipa.L (lipase A, lysosomal acid, cholesterol esterase L homeolog): implicated via orthology, IEA based on LIPA (Hsa)
